Organism: Xenopus laevis
Source: Xenbase phenotype annotations

Genes whose perturbation gives this phenotype (7):
- epha4.L (EPH receptor A4 L homeolog): morpholino injection PMID:27993984
- dnase2b.S (deoxyribonuclease II beta S homeolog): CRISPR PMID:31872467
- atp6v0c.S (ATPase, H+ transporting, lysosomal 16kDa, V0 subunit c S homeolog): mRNA injection PMID:21761475
- sipa1l3.L (signal induced proliferation associated 1 like 3 L homeolog): morpholino injection PMID:27993984
- sipa1l3.S (signal induced proliferation associated 1 like 3 S homeolog): morpholino injection PMID:27993984
- atp6v0c.L (ATPase, H+ transporting, lysosomal 16kDa, V0 subunit c L homeolog): mRNA injection PMID:21761475
- epha4.S (EPH receptor A4 S homeolog): morpholino injection PMID:27993984

Phenotype: abnormal lens morphology
Any unspecified morphological anomaly of the lens, such as, for example, abnormal shape or colour.
Identifier: XPO:0102550
Synonyms: abnormal morphology of lens
